phosphatidylinositol dephosphorylation
Xenopus laevis, Gene Ontology annotations

The process of removing one or more phosphate groups from a phosphatidylinositol.

Identifier: GO:0046856
Synonyms: phosphoinositide dephosphorylation
Parent terms: is a phosphatidylinositol metabolic process; is a phospholipid dephosphorylation
Aspect: biological process
Evidence codes: IEA electronic annotation; ISS sequence or structural similarity

Genes annotated directly (3):
- mtmr4.L (myotubularin related protein 4 L homeolog): acts upstream of or within, ISS; IEA
- pip4p2.L (phosphatidylinositol-4,5-bisphosphate 4-phosphatase 2 L homeolog): acts upstream of or within, IEA; ISS
- sacm1l.L (SAC1 like phosphatidylinositide phosphatase L homeolog): acts upstream of or within, ISS

Genes annotated directly: acts upstream of or within, IEA (25):
- fig4.L (FIG4 phosphoinositide 5-phosphatase L homeolog)
- inpp5a.2.L (inositol polyphosphate-5-phosphatase, 40kDa, gene 2 L homeolog)
- inpp5a.L (inositol polyphosphate-5-phosphatase A L homeolog)
- inpp5a.S (inositol polyphosphate-5-phosphatase A S homeolog)
- inpp5b.L (inositol polyphosphate-5-phosphatase B L homeolog)
- inpp5d.L (inositol polyphosphate-5-phosphatase D L homeolog)
- inpp5d.S (inositol polyphosphate-5-phosphatase D S homeolog)
- inpp5j.L (inositol polyphosphate-5-phosphatase J L homeolog)
- inpp5k.L (inositol polyphosphate-5-phosphatase K L homeolog)
- inppl1a.L (inositol polyphosphate phosphatase-like 1a L homeolog)
- inppl1b.L (inositol polyphosphate phosphatase-like 1B L homeolog)
- mtmr1.L (myotubularin related protein 1 L homeolog)
- mtmr3.L (myotubularin related protein 3 homeolog L)
- mtmr3.S (myotubularin related protein 3 homeolog S)
- mtmr4.S (myotubularin related protein 4 S homeolog)
- mtmr7.L (myotubularin related protein 7 L homeolog)
- ocrl.L (oculocerebrorenal syndrome of Lowe L homeolog)
- ocrl.S (oculocerebrorenal syndrome of Lowe S homeolog)
- pip4p1.L (phosphatidylinositol-4,5-bisphosphate 4-phosphatase 1 L homeolog)
- pip4p1.S (phosphatidylinositol-4,5-bisphosphate 4-phosphatase 1 S homeolog)
- pip4p2.S (phosphatidylinositol-4,5-bisphosphate 4-phosphatase 2 S homeolog)
- pten.L (phosphatase and tensin homolog L homeolog)
- pten.S (phosphatase and tensin homolog S homeolog)
- synj1.L (synaptojanin 1 L homeolog)
- synj1.S (synaptojanin 1 S homeolog)
